Organism: Homo sapiens
Source: DisGeNET, curated associations
Class: Congenital Abnormality

Associated genes (4):
- GNAS (GNAS complex locus): score 0.45; CTD; 1 papers
- HDAC4 (histone deacetylase 4): score 0.44; CTD; 1 papers
- SMAD4 (SMAD family member 4): score 0.40; CTD; 1 papers
- DYNLT2B (dynein light chain Tctex-type 2B): score 0.40; GENOMICS_ENGLAND; 1 papers

Disease: Brachydactyly
UMLS: C0221357
